# coronin-1A deficiency

Organism: Mus musculus
Source: Alliance of Genome Resources disease annotations
Evidence codes: IEA electronic annotation

A severe combined immunodeficiency that is an actin regulator when mutated results in SCID through inhibition of thymic egress of mature thymocytes into peripheral lymphoid organs.

Associated genes (1):
- Coro1a (coronin, actin binding protein 1A): implicated via orthology, IEA based on CORO1A (Hsa)

Identifier: DOID:0060019
Synonyms: CORO1A-RELATED CONDITION; IMD8; immunodeficiency 8; immunodeficiency-8 with lymphoproliferation; SEVERE COMBINED IMMUNODEFICIENCY DUE TO CORO1A DEFICIENCY
Parent terms: is a severe combined immunodeficiency
